regulation of Schwann cell migration (GO:1900147)
Rattus norvegicus, miEAA, GO Annotations indirect mature

microRNAs (13):
rno-miR-378a-5p, rno-miR-138-5p, rno-let-7d-3p, rno-let-7c-5p, rno-miR-92a-3p, rno-miR-129-5p, rno-let-7i-5p, rno-miR-382-5p, rno-let-7a-5p, rno-let-7b-5p, rno-miR-320-3p, rno-miR-223-3p, rno-miR-185-5p
